Organism: Homo sapiens
Source: TargetScanHuman 8.0
Method: default predictions from seed matches in 3' UTRs; a lower score predicts stronger repression

Cumulative weighted context++ score -0.4 or lower (30):
- PCMT1 (protein-L-isoaspartate (D-aspartate) O-methyltransferase)
- PAN3 (poly(A) specific ribonuclease subunit PAN3)
- MIX23 (mitochondrial matrix import factor 23)
- CRELD1 (CRELD disulfide isomerase 1)
- MSI2 (musashi RNA binding protein 2)
- FOSL2 (FOS like 2, AP-1 transcription factor subunit)
- ASAP3 (ArfGAP with SH3 domain, ankyrin repeat and PH domain 3)
- TMOD2 (tropomodulin 2)
- POLH (DNA polymerase eta)
- VAPB (VAMP associated protein B and C)
- SLC25A15 (solute carrier family 25 member 15)
- C1orf74 (chromosome 1 open reading frame 74)
- MEDAG (mesenteric estrogen dependent adipogenesis)
- SLC30A8 (solute carrier family 30 member 8)
- ATP6V1A (ATPase H+ transporting V1 subunit A)
- TSC22D3 (TSC22 domain family member 3)
- UBE2E1 (ubiquitin conjugating enzyme E2 E1)
- INO80D (INO80 complex subunit D)
- NECAP1 (NECAP endocytosis associated 1)
- RASGEF1B (RasGEF domain family member 1B)
- ITM2B (integral membrane protein 2B)
- DKFZP779J2370
- ABHD14A (abhydrolase domain containing 14A)
- LMO4 (LIM domain only 4)
- CYB561D1 (cytochrome b561 family member D1)
- UBE2E3 (ubiquitin conjugating enzyme E2 E3)
- TMEM134 (transmembrane protein 134)
- UBXN2B (UBX domain protein 2B)
- IGFBP5 (insulin like growth factor binding protein 5)
- ZNF570 (zinc finger protein 570)

Score from -0.4 to -0.2 (150):
- CREBL2 (cAMP responsive element binding protein like 2)
- SCN2B (sodium voltage-gated channel beta subunit 2)
- RNF11 (ring finger protein 11)
- LRRC8B (leucine rich repeat containing 8 VRAC subunit B)
- STOX2 (storkhead box 2)
- TPM3 (tropomyosin 3)
- TARDBP (TAR DNA binding protein)
- SERPINE1 (serpin family E member 1)
- TET1 (tet methylcytosine dioxygenase 1)
- GLI3 (GLI family zinc finger 3)
- CNNM3 (cyclin and CBS domain divalent metal cation transport mediator 3)
- SLC35A4 (solute carrier family 35 member A4)
- USP45 (ubiquitin specific peptidase 45)
- SLC30A1 (solute carrier family 30 member 1)
- KRT80 (keratin 80)
- BLMH (bleomycin hydrolase)
- BCL2 (BCL2 apoptosis regulator)
- ADD3 (adducin 3)
- ATG2B (autophagy related 2B)
- HIPK2 (homeodomain interacting protein kinase 2)
- LRP12 (LDL receptor related protein 12)
- MYO6 (myosin VI)
- SAMD8 (sterile alpha motif domain containing 8)
- MFAP3 (microfibril associated protein 3)
- ZSCAN20 (zinc finger and SCAN domain containing 20)
- SLC16A2 (solute carrier family 16 member 2)
- RBM24 (RNA binding motif protein 24)
- MCF2 (MCF.2 cell line derived transforming sequence)
- ZNF583 (zinc finger protein 583)
- KCNB1 (potassium voltage-gated channel subfamily B member 1)
- HLA-DQA2 (major histocompatibility complex, class II, DQ alpha 2)
- EPM2AIP1 (EPM2A interacting protein 1)
- PHF6 (PHD finger protein 6)
- ABHD17B (abhydrolase domain containing 17B, depalmitoylase)
- KLF12 (KLF transcription factor 12)
- OSTN (osteocrin)
- MAF (MAF bZIP transcription factor)
- GPR180 (G protein-coupled receptor 180)
- MARCKS (myristoylated alanine rich protein kinase C substrate)
- CREBZF (CREB/ATF bZIP transcription factor)
- TRAM2 (translocation associated membrane protein 2)
- TMEM121 (transmembrane protein 121)
- VASH1 (vasohibin 1)
- MAP3K7 (mitogen-activated protein kinase kinase kinase 7)
- TM2D2 (TM2 domain containing 2)
- STRN3 (striatin 3)
- ARID3B (AT-rich interaction domain 3B)
- NFIC (nuclear factor I C)
- SLC4A8 (solute carrier family 4 member 8)
- CDK1 (cyclin dependent kinase 1)
- EFS (embryonal Fyn-associated substrate)
- DIP2B (DIP2 acetate--CoA ligase B (putative))
- ARHGAP26 (Rho GTPase activating protein 26)
- DYRK1B (dual specificity tyrosine phosphorylation regulated kinase 1B)
- GCNT1 (glucosaminyl (N-acetyl) transferase 1)
- KIF3B (kinesin family member 3B)
- MOGS (mannosyl-oligosaccharide glucosidase)
- KCND1 (potassium voltage-gated channel subfamily D member 1)
- GRHL2 (grainyhead like transcription factor 2)
- RLIM (ring finger protein, LIM domain interacting)
- RSRC2 (arginine and serine rich coiled-coil 2)
- TXLNB (taxilin beta)
- ITGA6 (integrin subunit alpha 6)
- LIMK1 (LIM domain kinase 1)
- NPR3 (natriuretic peptide receptor 3)
- GIGYF2 (GRB10 interacting GYF protein 2)
- MAB21L1 (mab-21 like 1)
- ABL2 (ABL proto-oncogene 2, non-receptor tyrosine kinase)
- ARL6 (ARF like GTPase 6)
- BMPR1A (bone morphogenetic protein receptor type 1A)
- RNF115 (ring finger protein 115)
- EGLN1 (egl-9 family hypoxia inducible factor 1)
- CRLF3 (cytokine receptor like factor 3)
- MRTFB (myocardin related transcription factor B)
- PNPO (pyridoxamine 5'-phosphate oxidase)
- CHEK2 (checkpoint kinase 2)
- KANK4 (KN motif and ankyrin repeat domains 4)
- AHCYL1 (adenosylhomocysteinase like 1)
- SRSF11 (serine and arginine rich splicing factor 11)
- GOLM1 (golgi membrane protein 1)
- SECISBP2L (SECIS binding protein 2 like)
- ATP11C (ATPase phospholipid transporting 11C (ATP11C blood group))
- DOCK2 (dedicator of cytokinesis 2)
- ZNF275 (zinc finger protein 275)
- ATL2 (atlastin GTPase 2)
- TRAPPC8 (trafficking protein particle complex subunit 8)
- PSME4 (proteasome activator subunit 4)
- THRB (thyroid hormone receptor beta)
- PDIA6 (protein disulfide isomerase family A member 6)
- DYNLL2 (dynein light chain LC8-type 2)
- AKAP13 (A-kinase anchoring protein 13)
- BSN (bassoon presynaptic cytomatrix protein)
- TTPA (alpha tocopherol transfer protein)
- ZC4H2 (zinc finger C4H2-type containing)
- UPF2 (UPF2 regulator of nonsense mediated mRNA decay)
- PAG1 (phosphoprotein membrane anchor with glycosphingolipid microdomains 1)
- GXYLT1 (glucoside xylosyltransferase 1)
- PGK1 (phosphoglycerate kinase 1)
- ZBTB44 (zinc finger and BTB domain containing 44)
- NFATC1 (nuclear factor of activated T cells 1)
- HHLA2 (HHLA2 member of B7 family)
- CCN2 (cellular communication network factor 2)
- SLC39A11 (solute carrier family 39 member 11)
- NT5C1A (5'-nucleotidase, cytosolic IA)
- GDF10 (growth differentiation factor 10)
- FAR1 (fatty acyl-CoA reductase 1)
- SLC6A16 (solute carrier family 6 member 16)
- CBFB (core-binding factor subunit beta)
- LBH (LBH regulator of Wnt signaling pathway)
- SLC37A2 (solute carrier family 37 member 2)
- USP46 (ubiquitin specific peptidase 46)
- STXBP1 (syntaxin binding protein 1)
- DCAKD (dephospho-CoA kinase domain containing)
- THY1 (Thy-1 cell surface antigen)
- TENT4B (terminal nucleotidyltransferase 4B)
- LARP4 (La ribonucleoprotein 4)
- SPRY3 (sprouty RTK signaling antagonist 3)
- FADS6 (fatty acid desaturase 6)
- CSNK1G3 (casein kinase 1 gamma 3)
- TMEM135 (transmembrane protein 135)
- TIGD5 (tigger transposable element derived 5)
- SACK1F (scaffolding CK1 anchoring protein F)
- SCAF8 (SR-related CTD associated factor 8)
- TSHR (thyroid stimulating hormone receptor)
- WWC3 (WWC family member 3)
- BRD2 (bromodomain containing 2)
- FAM168A (family with sequence similarity 168 member A)
- MAPK7 (mitogen-activated protein kinase 7)
- C1orf115 (chromosome 1 open reading frame 115)
- PDPR (pyruvate dehydrogenase phosphatase regulatory subunit)
- CHST10 (carbohydrate sulfotransferase 10)
- RBM27 (RNA binding motif protein 27)
- REEP3 (receptor accessory protein 3)
- TNS3 (tensin 3)
- COX17 (cytochrome c oxidase copper chaperone COX17)
- KRAS (KRas proto-oncogene, GTPase)
- MAPK1 (mitogen-activated protein kinase 1)
- OSER1 (oxidative stress responsive serine rich 1)
- NIPSNAP1 (nipsnap homolog 1)
- MBOAT2 (membrane bound glycerophospholipid O-acyltransferase 2)
- MPST (mercaptopyruvate sulfurtransferase)
- SINHCAF (SIN3-HDAC complex associated factor)
- PSD3 (pleckstrin and Sec7 domain containing 3)
- PC (pyruvate carboxylase)
- KCNK10 (potassium two pore domain channel subfamily K member 10)
- SMNDC1 (survival motor neuron domain containing 1)
- EVX2 (even-skipped homeobox 2)
- STAC (SH3 and cysteine rich domain)
- QDPR (quinoid dihydropteridine reductase)
- COL1A1 (collagen type I alpha 1 chain)

Score weaker than -0.2, or not scored (317):
CCDC93 TSKU SVIL TGIF2 VTI1B MEX3B NEURL1 INSYN2B SLC35B2 NXF1 VIRMA TNFRSF11A CORO2B MYORG IGF2R ATP8A2 OTUD4 CHD6 ERBB3 TTYH3 PTGS2 CBX5 AGO1 ITGB8 AMOTL1
SLC35F1 GEMIN5 SLC5A12 VANGL2 GGA2 CALM1 NFATC2 CPEB2 PTGIR INO80 ALDH1L1 NDFIP1 SLC39A10 SLC38A2 SVEP1 FRS2 HK2 CPD RIMS3 IL6R EPG5 COL5A3 ZEB1 CACNA1A HMGCR
SIDT1 SLC16A7 SLC39A2 SOX5 CLASP2 TRPS1 BCORL1 NRG1 RNF152 SZT2 SIT1 TANC2 TNPO3 DNMT3A FIGN MRC2 PHF13 LIFR GRIPAP1 TMEM252 PHLDB1 TRPC5 EBF4 LASP1 PTPN11
HECTD1 CAMKK2 N4BP2L1 COL5A2 LIMK2 TENM4 HTR2A TAPBP ITGA11 CASP2 GPX8 AMMECR1 DELE1 RASSF6 KLLN RSF1 JAKMIP2 KCNH8 SOX6 C6orf62 HRK SDC3 SLCO2A1 GNS CDH5
RPS6KL1 CACNA1C MEGF9 PAQR3 UCK2 MIGA2 TERT ZDHHC18 TMEM167B RARG MLLT3 COLEC10 GPALPP1 NCBP1 ABHD17A IRAG1 PTPRT DLK1 FSCN1 YARS2 RAB11FIP1 SELENOI METAP1 GABARAPL1 AAK1
PXMP4 BBC3 OLFM2 DLG3 CTDSPL2 SUMO3 HTR2C TTLL3 ASH1L RMND5A URM1 NRAS SIX4 C2orf68 HOXB2 SYT3 NOVA2 MYO1A FNDC5 DDX6 POGK WSCD1 PLEKHO2 PATJ AKIRIN1
MIPOL1 FGF1 STMN3 LINC01101 ANKRD12 COL27A1 FNDC3B ENPP5 SLC38A9 GFPT2 PLAGL2 RBM7 FAXC STAB2 EBF1 PRPF19 KIF3C MSL1 FBXO46 FRMD5 ZBTB16 PLPP3 AMER1 NRG2 MIP
KIAA1614 PODXL SESTD1 CTBP2 KREMEN2 KLF5 IGF1R TUB TET2 ZHX3 CELF2 SMARCD2 LARP1 SND1 ADGRA2 TOB2 KCMF1 USP42 ZBTB20 SLC7A11 SCAMP4 LPAR2 KIF26B UPF1 COL25A1
CACHD1 MAP1B KCNC1 SOBP ATP10A TNRC6C HSPA4L GHR EPS8 MYBL2 RER1 NUAK2 NDUFB9 BPTF CNNM2 ENPP1 PEX5L NEXMIF POC1A DCX DAPK1 DNAJB1 KLF13 ERCC6 VWA1
ITGB1BP1 ARHGEF40 CCDC149 PPM1E TMEM41B KAT7 SH3PXD2A DVL3 XPO5 DST SLC22A7 ZC3H15 GID8 CHCHD4 PRKCE PTPN4 MPPED1 APTX ADCYAP1R1 PHTF2 TATDN2 SACK1G A1CF VPS37A KDM2A
GXYLT2 SORCS1 ST8SIA4 SLC25A25 DTNB ZNF236 NCOA7 GPD2 RETREG2 STRIP1 BMPR2 CCDC184 YIF1B TCF20 AFF1 PSTPIP1 FKBP5 FGF9 THBS1 TMEM132B MAD2L1 ARPC4-TTLL3 HDAC7 MAPK4 ANKRD33B
GUF1 RASAL2 PLEKHM3 KLC2 KMT2D ESRRG RICTOR SMAD3 TUBGCP6 SENP2 MYPN ZNF148 HAT1 VMP1 PTBP3 CBL QKI ARHGEF1 ZNF618 SEPTIN11 PDGFRA C6orf132 NAA25 SLU7 DNAAF19
CTNND1 HS3ST3B1 NOVA1 EPOR ASB6 HABP2 TMEM127 TXNL1 RAB7A FAM117A PDE3B MARCHF3 AP2B1 SLC2A9 THRA ETV6 EXOC6B

microRNA family: miR-143-3p (seed GAGAUGA)
Members: hsa-miR-143-3p UGAGAUGAAGCACUGUAGCUC; hsa-miR-4770 UGAGAUGACACUGUAGCU; hsa-miR-6088 AGAGAUGAAGCGGGGGGGCG
